Organism: Xenopus laevis
Source: Gene Ontology annotations
Aspect: molecular function
Evidence codes: IEA electronic annotation

Genes annotated directly (2):
- pmt.L: enables, IEA
- pmt.S: enables, IEA

GO term: phosphoethanolamine N-methyltransferase activity
Catalysis of the reaction: S-adenosyl-L-methionine + ethanolamine phosphate = S-adenosyl-L-homocysteine + N-methylethanolamine phosphate.
Identifier: GO:0000234
Parent terms: is a N-methyltransferase activity; is a S-adenosylmethionine-dependent methyltransferase activity
